# insulin receptor complex

Organism: Homo sapiens
Source: Gene Ontology annotations
Aspect: cellular component
Evidence codes: IBA biological aspect of ancestor; IDA direct assay; IMP mutant phenotype; IPI physical interaction; ISS sequence or structural similarity

A disulfide-bonded, heterotetrameric receptor complex. The alpha chains are entirely extracellular, while each beta chain has one transmembrane domain. The ligand binds to the alpha subunit extracellular domain and the kinase is associated with the beta subunit intracellular domain.

Genes annotated directly (5):
- IGF1R (insulin like growth factor 1 receptor): part of, IPI PMID:35660159; IBA
- INS (insulin): part of, IPI PMID:31727777
- INSR (insulin receptor): part of, IMP PMID:15069075; IDA PMID:1898103; IDA PMID:19406747; IPI PMID:26027733; 3 more
- INSRR (insulin receptor related receptor): part of, IBA
- IRS1 (insulin receptor substrate 1): part of, ISS

Identifier: GO:0005899
Parent terms: is a plasma membrane signaling receptor complex; is a protein kinase complex
